microRNA set: AC131025.8
Species: Homo sapiens
Database: miEAA, NPInter mature

microRNAs (37):
hsa-miR-520d-5p hsa-miR-378h hsa-miR-152-3p hsa-miR-520c-3p hsa-miR-1224-3p hsa-miR-378e hsa-miR-526b-3p hsa-miR-378d hsa-miR-221-3p hsa-miR-4429 hsa-miR-320b hsa-miR-302d-3p hsa-miR-520e-3p hsa-miR-582-3p hsa-miR-3167 hsa-miR-320c hsa-miR-378c hsa-miR-3681-3p hsa-miR-378b hsa-miR-212-5p hsa-miR-665 hsa-miR-132-3p hsa-miR-422a hsa-miR-106a-3p hsa-miR-143-3p
hsa-miR-378a-5p hsa-miR-320d hsa-miR-520b-3p hsa-miR-139-3p hsa-miR-216a-3p hsa-miR-373-3p hsa-miR-144-3p hsa-miR-378i hsa-miR-378f hsa-miR-146a-3p hsa-miR-520f-3p hsa-miR-520a-5p
